regulation of cilium beat frequency involved in ciliary motility
Homo sapiens, Gene Ontology annotations

Any process that modulates the frequency of cilium beating involved in ciliary motility.

Identifier: GO:0060296
Parent terms: is a regulation of cilium beat frequency; is a regulation of cilium movement involved in cell motility; is a regulation of biological quality
Aspect: biological process
Evidence codes: IBA biological aspect of ancestor; IDA direct assay; IEA electronic annotation; IMP mutant phenotype; ISS sequence or structural similarity

Genes annotated directly (4):
- BBS1 (Bardet-Biedl syndrome 1): involved in, IEA
- CFAP20 (cilia and flagella associated protein 20): involved in, IDA PMID:20118210
- GAS2L2 (growth arrest specific 2 like 2): involved in, IMP PMID:30665704; IEA
- CATSPER1 (cation channel sperm associated 1): involved in, IBA

Genes annotated directly: involved in, ISS; IEA (4):
TTLL6 BBS2 BBS4 MKKS
